HOXA5 (homeobox A5)
Homo sapiens, ChEA3 tissue library, ovary

Content: genes co-expressed with the factor in samples of this tissue

Co-expressed genes (300):
ALG8, EXOSC3P1, HOXA10, EID2, SELENOV, HOXA2, HOXA9, RPS17P1, TFPT, SERP2, TSEN34, DLL3, RLN2, ANKRD34B, RP11-61N20.3, TSHR, PSMC4, RPS16, THRSP, HOXA7, MBOAT7, PLD3, HOXA4, TRHDE, NALF1,
KLHL13, DNER, RELN, THAP12P1, BPIFA2, SYNGR3, SERTAD3, CLNS1A, LANCL1, HOXA3, POU3F2, KCTD21, MED29, VSTM2B, NDUFC2, ADAM21, RP11-169K16.8, SLC49A4, NPNT, HAVCR1, CA2, ACO1, KRT8, SCIN, RP11-81M19.3,
POP4, RP11-438P9.1, SMIM1, PRX, PARD6A, KIFBP, COX7B2, SLC16A14, SCGB1C1, TMC4, TFAP2B, SKAP2, BICC1, RPS3, YIF1B, ATP5PBP2, FBL, MINPP1, DYRK1B, C4orf51, AC008984.6, RP11-483E23.4, NKX6-3, TUSC3, PPIC,
IFNWP19, YWHABP2, SP9, PSMD8, CFAP298, EPHA3, PURG, AC097359.2, SRGN, SAMD4B, ADGRG6, PHF13, NDUFA3, SLC2A9, OTUB2, VAV3, HOXA1, KRT19P1, TM7SF2, SMTNL2, CCNP, AP000580.1, FLRT3, DMRTA2, POGLUT2,
WSCD2, HOXA10-HOXA9, DNAJC11, SLC16A6, COPS3, RP11-529A4.12, KPNA1, PAK1, RPS16P8, RP11-715J22.1, RPL7AP28, TIMM50, GAS2L3, NOG, MRPS6, CDKN3, FAM162A, FAM199X, DSCR4, GLRB, IGF2BP3, OGFRL1, RP11-475I24.1, OTULINL, PON2,
CPTP, SUPT5H, GNG2, KRT83, TUSC2, MSX2, GALNT11, B4GAT1, RBAK-RBAKDN, VAMP3, PAK4, IGFBP7, CUEDC2, ACER3, MATCAP2, ADAM9, ACBD5, ADORA1, DMTN, CYS1, MICU1, GALNT14, USH1C, CCDC25, RPL22P19,
OPN3, PRPF31, MIS18A, DSCR8, INTS4, CAMTA1, LRATD2, PTTG1, SLC48A1, PCDH20, NDUFB10, RP11-529A4.7, COPS4, FNDC10, SNX10, PLS1, RP11-73M18.2, RPS2P5, NDUFB4P8, MRPS12, CSPG5, RPL22P22, IFTAP, DENND10, PEG10,
DLX4, ACOT9, CACNG4, RUVBL1, RPL23AP10, SOX2, SERTAD1, RNF208, TNNI3, PPA2, ATP5PF, EFNB3, LL22NC03-30E12.13, RPS9, DMRTA1, TCEAL8, SCML2P1, GTF2E1, RPSAP24, MCU, FKBP3, CCT8, FAHD1, THAP10, HSBP1,
PGD, GNPDA1, THAP12, TSG101, DLGAP5, ITGB1, PARK7, ZNF816-ZNF321P, SLC1A1, YME1L1, APMAP, SSX2, BFSP1, HMX2, C12orf75, PUM3, SNX24, MRPL39, NBDY, RIPK4, BEX2, PPIAL4C, POU3F3, AC012354.8, AC104534.3,
CIAO2B, KCNIP1, FAS, GPRIN2, C10orf88, NPM2, BMP6P1, SPNS2, HMGN1, ITGB5, APP, NQO1, RLN1, PDK4, AC090774.2, IGLVV-58, SSC4D, TLX3, CDC37L1, FAM117A, TBATA, ECH1, COX10, MCTP1, ISCA1P1,
RER1, ATAD1, TCEAL3, AAMDC, NCS1, CAPNS1, BEX3, RP11-288C17.1, AURKAIP1, RP5-1132H15.2, LARP6, RP11-216L13.16, TCAIM, ARL4D, BEX4, AK4P3, MAP3K10, FAAHP1, KLHDC8A, PCTP, EID2B, ENO1, FIBCD1, SPINT2, IFT57,
F2R, EXOC5, TJP2, RP11-416K24.1, ATP5PO, CUL2, RP11-692N5.2, PGAM1, BARX1, PLS3, PIERCE2, KRT19, KRT18P50, SFRP1, PFN4, HOXA11, FAM47B, PDE7A, SEMA4F, B3GALT6, UBTD1, RSF1, CCNE1, CDK7, GMPR2
